Organism: Bos taurus
Source: Gene Ontology annotations
Aspect: biological process
Evidence codes: IEA electronic annotation

Genes annotated directly (1):
- PVALB (parvalbumin): involved in, IEA

GO term: inhibitory chemical synaptic transmission
Synaptic transmission that results in an inhibitory postsynaptic potential.
Identifier: GO:0098977
Parent terms: is a chemical synaptic transmission
